# iron ion transport

Organism: Xenopus tropicalis
Source: Gene Ontology annotations
Aspect: biological process
Evidence codes: IBA biological aspect of ancestor; IEA electronic annotation

The directed movement of iron (Fe) ions into, out of or within a cell, or between cells, by means of some agent such as a transporter or pore.

Genes annotated directly (3):
- depdc5 (DEP domain containing 5): involved in, IBA
- meltf (melanotransferrin): involved in, IBA
- tfrc (transferrin receptor): involved in, IBA

Genes annotated directly: acts upstream of or within, IEA (5):
- fth1 (ferritin, heavy polypeptide 1, gene 1)
- fthi (ferritin heavy chain 1)
- MGC75752 (uncharacterized protein MGC75752)
- MGC76132 (Ferritin, lower subunit (Ferritin L))
- MGC79725 (MGC79725 protein)

Further genes annotated to more specific terms (15):
abcb6, flvcr1, flvcr2, LOC100486462, LOC100492409, rep15, scara5, slc11a1, slc11a2, slc25a28, slc25a37, slc39a14, slc40a1, slc48a1, tfr2

Identifier: GO:0006826
Synonyms: iron transport
Parent terms: is a transition metal ion transport
Child terms with annotated genes: iron import into cell (2); transferrin transport (2); iron ion transmembrane transport (10); iron coordination entity transport (4)
